# IkappaB kinase complex binding

Organism: Gallus gallus
Source: Gene Ontology annotations
Aspect: molecular function
Evidence codes: IEA electronic annotation

Binding to a IkappaB kinase complex.

Genes annotated directly (1):
- MAP3K13 (mitogen-activated protein kinase kinase kinase 13): enables, IEA

Identifier: GO:0106137
Parent terms: is a protein-containing complex binding
